Organism: Homo sapiens
Source: Enrichr library Cancer Cell Line Encyclopedia
Set type: genes highly expressed in a cancer cell line relative to other lines
Resource: https://portals.broadinstitute.org/ccle/home

Genes (149):
ABI3BP, ACAN, ACTC1, ADAMTS2, ADAMTSL1, ADGRL4, AK5, ARMC9, ARMH4, ARSB, ASB5, ASPN, ATP10A, AZGP1P1, B3GALT2, BAALC, BGN, BST1, C11orf87, CALHM5, CD248, CDK15, CEMIP, CERCAM, CHSY3,
CLEC3B, CLIP3, CMKLR1, CNN1, CNTN3, COL11A1, COL15A1, COL5A3, COL6A1, COL6A6, COL8A2, COMP, CORIN, COX7A1, CTSK, CXCL12, DCN, DOK5, ECM2, ELFN1, ELN, EMILIN1, ENPP1, EPHA5, ERCC6,
ERMN, FABP3, FAP, FGF1, FGF7, FIBIN, FLG, FNDC1, FOLR3, GDF5, GREM1, GREM2, HAPLN1, HECW2, HOXC8, HSPB6, HSPB7, HTR1F, HTR2B, IDUA, INTU, IRAG1, ITGA10, ITGA11, ITGBL1,
JCAD, KCNE4, KCNK2, KRT34, KRTAP1-1, KRTAP1-5, KRTAP2-2, LIMS2, LMOD1, LOC100132987, LOC100506941, LOC100507165, LOC100507632, LOC255480, LOC729420, LRP1, LRRC15, LRRC2, LRRC32, LRRN4CL, LTBP2, MAP3K7CL, MBNL1-AS1, MEDAG, MFAP5,
MFGE8, MRGPRF, MYOZ2, NGF, NTF3, NTM, OLFML2B, P4HA3, PAMR1, PDGFRB, PEAK1, PENK, PGBD3, PLAC9, PLCD1, PLPPR4, PLXDC1, PODN, PODNL1, POSTN, PRELP, PRKG1, RCN3, RIMS1, RRAGC,
SCARF2, SCRG1, SCUBE3, SEL1L2, SGCD, SGIP1, SLC14A1, SLC39A13, SPATA18, SSC5D, STAT4, SULF1, TBX15, TCF21, THBS2, TM4SF20, TMEM119, TMEM204, TMEM35A, TOM1, TRPC6, VSTM4, WNT5B, ZBTB47

Gene set: HS737T BONE
